zygote asymmetric cell division
Caenorhabditis elegans, Gene Ontology annotations

The division of the zygote into two daughter cells that will adopt developmentally distinct potentials.

Identifier: GO:0010070
Parent terms: is a asymmetric cell division
Aspect: biological process
Evidence codes: IMP mutant phenotype

Genes annotated directly (1):
- par-5 (14-3-3 domain-containing protein;14-3-3-like protein 1): involved in, IMP PMID:11784094
